Organism: Homo sapiens
Source: Probes & Drugs

Targets (8):
- FTL (ferritin light chain): biochemical pActivity 4.45
- FBXO3 (F-box protein 3): biochemical pActivity 4.7
- ALOX15 (arachidonate 15-lipoxygenase): biochemical pActivity 4.5
- FFP: biochemical pActivity 4.6
- HPGD (15-hydroxyprostaglandin dehydrogenase): biochemical pActivity 4.7
- ALDH1A1 (aldehyde dehydrogenase 1 family member A1): biochemical pActivity 4.55
- MAPT (microtubule associated protein tau): biochemical pActivity 4.55
- AMPC: biochemical pActivity 4.25

Compound: PHOSMET
